Organism: Homo sapiens
Source: Harmonizome dataset GO Biological Process Annotations
Set type: biological process
Association: gene-biological process associations from curated gene annotations
Measurement: association by literature curation

Genes (36):
- BMP4 (bone morphogenetic protein 4)
- ARHGDIB (Rho GDP dissociation inhibitor beta)
- ASMT (acetylserotonin O-methyltransferase)
- ACVR1C (activin A receptor type 1C)
- ZP4 (zona pellucida glycoprotein 4)
- TPST2 (tyrosylprotein sulfotransferase 2)
- ZP3 (zona pellucida glycoprotein 3)
- WNT5A (Wnt family member 5A)
- SNAI1 (snail family transcriptional repressor 1)
- BMP7 (bone morphogenetic protein 7)
- ADA (adenosine deaminase)
- STK11 (serine/threonine kinase 11)
- EAF2 (ELL associated factor 2)
- NPR2 (natriuretic peptide receptor 2)
- NODAL (nodal growth differentiation factor)
- ZFPM2 (zinc finger protein, FOG family member 2)
- PRDX4 (peroxiredoxin 4)
- CSN2 (casein beta)
- APC (APC regulator of Wnt signaling pathway)
- ASTL (astacin like metalloendopeptidase)
- CDKN1B (cyclin dependent kinase inhibitor 1B)
- WEE2 (WEE2 oocyte meiosis inhibiting kinase)
- WNT4 (Wnt family member 4)
- TIMP1 (TIMP metallopeptidase inhibitor 1)
- NPPC (natriuretic peptide C)
- GPR149 (G protein-coupled receptor 149)
- WDR77 (WD repeat domain 77)
- NR5A1 (nuclear receptor subfamily 5 group A member 1)
- OVGP1 (oviductal glycoprotein 1)
- SPINK13 (serine peptidase inhibitor Kazal type 13)
- ZP2 (zona pellucida glycoprotein 2)
- WT1 (WT1 transcription factor)
- NKX3-1 (NK3 homeobox 1)
- SERPINF1 (serpin family F member 1)
- SULF1 (sulfatase 1)
- IGF1 (insulin like growth factor 1)

Set: negative regulation of reproductive process
Any process that stops, prevents, or reduces the frequency, rate or extent of reproductive process. (Gene Ontology, GO_2000242)
Link: http://amigo.geneontology.org/amigo/term/GO:2000242
